aneurysm
Mus musculus, Mouse Genome Informatics, Mammalian Phenotype annotations of single-gene genotypes

a protruding sac formed by the dilation of the wall of an artery, a vein, or the heart resulting from a weakening of the vessel wall or heart muscle

Identifier: MP:0003279
Parent terms: is a abnormal cardiovascular system morphology
Child terms with annotated genes: aortic aneurysm (14); ventricular aneurysm (1); atrial septal aneurysm (1); kidney microaneurysm (5); retina microaneurysm (3); coronary artery aneurysm (1); intracranial aneurysm (1); brain aneurysm (1)

Genes whose perturbation gives this phenotype (11):
- Atp7a (ATPase, copper transporting, alpha polypeptide): Atp7a<Mo-blo>/Atp7a<+> PMID:1115218
- Col1a1 (collagen, type I, alpha 1): Col1a1<tm1Bst>/Col1a1<tm1Bst> PMID:14630726
- Efemp2 (epidermal growth factor-containing fibulin-like extracellular matrix protein 2): Efemp2<tm1Dgen>/Efemp2<tm1Dgen> PMID:19855011
- Hspg2 (perlecan (heparan sulfate proteoglycan 2)): Hspg2<tm1Ref>/Hspg2<tm1Ref> PMID:10579729
- Il1rn (interleukin 1 receptor antagonist): Il1rn<tm1Nick>/Il1rn<tm1Nick> PMID:10637274
- Klf2 (Kruppel-like transcription factor 2 (lung)): Klf2<tm1Jml>/Klf2<tm1Jml> PMID:9367982
- Mrtfb (myocardin related transcription factor B): Mrtfb<tm1.1Msp>/Mrtfb<tm1.1Msp> PMID:22899851
- Ntf3 (neurotrophin 3): Ntf3<tm1Par>/Ntf3<tm1Par> PMID:8841198
- Parva (parvin, alpha): Parva<tm1Ref>/Parva<tm1Ref> PMID:19798050
- Runx1 (runt related transcription factor 1): Runx1<tm1Sata>/Runx1<tm1Sata> PMID:10943840; Runx1<tm1.1(RUNX1*)Homy>/Runx1<tm1.1(RUNX1*)Homy> PMID:20647008
- Sgcb (sarcoglycan, beta (dystrophin-associated glycoprotein)): Sgcb<tm1Kcam>/Sgcb<tm1Kcam> PMID:10678176

Further genes annotated to more specific terms (24):
Adam19, Apoe, Cbs, Fbn1, Gja1, Klf15, Lamc1, Lox, Mus81, Nkx2-5, Notch2, Nphp3, Pdgfb, Pdgfrb, Pkd1, Pomgnt1, Sufu, Tgfb2, Tgfbr1, Tgfbr2, Timp1, Timp3, Tnf, Tspan12
